Organism: Homo sapiens
Source: HGNC gene groups

Members (5):
ATXN7, ATXN7L1, ATXN7L2, ATXN7L3, ATXN7L3B

Gene group: Ataxin 7 family (ATXN7)
ATXN7 is a component of the SAGA complex. It is part of the deubiquitinase module (DUBm) and functions as the structural anchor that links the DUBm to the larger SAGA complex. PolyQ-expanded ATXN7 forms nuclear aggregates that are thought to sequester other components of the DUBm such that the complex can no longer remove ubiquitin from its substrates.   ATXN7 has four paralogs, none of which have an expandable polyQ tract. ATXN7L3 is another component of the SAGA DUBm; it cooperates with ENYS to form a stable interaction with the catalytic deubiquitinase USP22. ATXN7L3B encodes a much shorter protein that can also interact with ENY2 of the DUBm, however it seems to only function to limit SAGA activity by competing with ATXN7L3. ATXN7L1 and ATXN7L2 have highly conserved domains with ATXN7 and they may play an interchangeable role in SAGA DUBm. References: PMID:37845370.
Identifier: HGNC group 3795
